Enlarged Adrenal Glands MP:0000642
Mus musculus, Enrichr library MGI Mammalian Phenotype Level 4 2024

Set type: genes associated with a phenotype
Resource: http://www.informatics.jax.org/

Genes (27):
Cdkn2c, Hsd17b4, Efna5, Hsd11b1, Tmem248, Glrb, Nr3c1, Catsper3, Whrn, Tlr2, Tgfb1, Trabd2b, Cdkn1c, Cdkn1b, Lepr, Bmerb1, Stk26, Men1, C3ORF70, Lhcgr, Cyp11a1, Wrn, Dip2c, Cyp11b1, Cyp27a1,
H6pd, Abca1
